Organism: Homo sapiens
Source: Alliance of Genome Resources disease annotations
Evidence codes: IAGP association of genotype and phenotype; IEA electronic annotation

Associated genes (1):
- PRICKLE1 (prickle planar cell polarity protein 1): implicated, IAGP | implicated via orthology, IEA based on Prickle1 (Mmu)

Disease: progressive myoclonus epilepsy 1B
An Unverricht-Lundborg syndrome that has material basis in homozygous or compound heterozygous mutation in the PRICKLE1 gene on chromosome 12q12.
Identifier: DOID:0111448
Synonyms: Epilepsy, progressive myoclonic 1B; EPM1B; Pme with Ataxia; PRICKLE1-RELATED CONDITION; PRICKLE1-related progressive myoclonic epilepsy with ataxia; PRICKLE1-related progressive myoclonus epilepsy with ataxia
Parent terms: is a autosomal recessive disease; is a Unverricht-Lundborg syndrome; is a Ataxia
